Organism: Danio rerio
Source: Alliance of Genome Resources disease annotations
Further genes annotated only to more specific terms: 470
Evidence codes: IEA electronic annotation

Associated genes (285):
- abcc8: marker via orthology, IEA based on ABCC8 (Hsa)
- abcc8b: implicated via orthology, IEA based on Abcc8 (Rno) | marker via orthology, IEA based on ABCC8 (Hsa), Abcc8 (Rno)
- acanb: marker via orthology, IEA based on Acan (Rno)
- adarb1a: implicated via orthology, IEA based on Adarb1 (Rno)
- adarb1b: implicated via orthology, IEA based on Adarb1 (Rno)
- adcyap1a: marker via orthology, IEA based on Adcyap1 (Rno)
- adcyap1b: marker via orthology, IEA based on Adcyap1 (Rno)
- adipoqa: marker via orthology, IEA based on ADIPOQ (Hsa)
- adipoqb: marker via orthology, IEA based on ADIPOQ (Hsa)
- adora2aa: marker via orthology, IEA based on Adora2a (Rno)
- adora2ab: marker via orthology, IEA based on Adora2a (Rno)
- adra1ab: marker via orthology, IEA based on Adra1a (Rno)
- akt1 (AKT serine/threonine kinase 1): marker via orthology, IEA based on Akt1 (Rno)
- amigo3 (adhesion molecule with Ig like domain 3): marker via orthology, IEA based on Amigo3 (Rno)
- ankrd1a: marker via orthology, IEA based on Ankrd1 (Rno)
- ankrd1b (ankyrin repeat domain 1b (cardiac muscle)): marker via orthology, IEA based on Ankrd1 (Rno)
- anxa1a: marker via orthology, IEA based on Anxa1 (Rno) | implicated via orthology, IEA based on ANXA1 (Hsa)
- anxa1b: marker via orthology, IEA based on Anxa1 (Rno) | implicated via orthology, IEA based on ANXA1 (Hsa)
- anxa1c: implicated via orthology, IEA based on ANXA1 (Hsa) | marker via orthology, IEA based on Anxa1 (Rno)
- anxa1d: marker via orthology, IEA based on Anxa1 (Rno) | implicated via orthology, IEA based on ANXA1 (Hsa)
- anxa2a: marker via orthology, IEA based on Anxa2 (Rno)
- anxa2b: marker via orthology, IEA based on Anxa2 (Rno)
- anxa5a: marker via orthology, IEA based on Anxa5 (Rno)
- anxa5b: marker via orthology, IEA based on Anxa5 (Rno)
- apaf1: marker via orthology, IEA based on Apaf1 (Rno)
- apcs: implicated via orthology, IEA based on Crp (Rno)
- apex1: marker via orthology, IEA based on Apex1 (Rno)
- apoea: marker via orthology, IEA based on Apoe (Rno) | implicated via orthology, IEA based on APOE (Hsa)
- apoeb: implicated via orthology, IEA based on APOE (Hsa) | marker via orthology, IEA based on Apoe (Rno)
- aqp1a.1: marker via orthology, IEA based on Aqp1 (Rno)
- aqp1a.2: marker via orthology, IEA based on Aqp1 (Rno)
- atg5: marker via orthology, IEA based on Atg5 (Rno)
- atg7: marker via orthology, IEA based on Atg7 (Rno)
- atp2a1: marker via orthology, IEA based on Atp2a1 (Rno)
- atp2a2a: marker via orthology, IEA based on Atp2a2 (Rno)
- bambia: marker via orthology, IEA based on Bambi (Rno)
- bambib: marker via orthology, IEA based on Bambi (Rno)
- baxa: marker via orthology, IEA based on Bax (Rno)
- bcan: marker via orthology, IEA based on Bcan (Rno)
- bcl2a: marker via orthology, IEA based on Bcl2 (Rno)
- bdnf: marker via orthology, IEA based on Bdnf (Rno) | implicated via orthology, IEA based on BDNF (Hsa), Bdnf (Rno)
- becn1: marker via orthology, IEA based on Becn1 (Rno)
- bmp2a: implicated via orthology, IEA based on Bmp2 (Rno)
- bmp2b (bone morphogenetic protein 2b): implicated via orthology, IEA based on Bmp2 (Rno)
- bmp4: implicated via orthology, IEA based on BMP4 (Hsa), Bmp4 (Rno)
- bnip3: marker via orthology, IEA based on Bnip3 (Rno)
- bnip3la: marker via orthology, IEA based on Bnip3l (Rno)
- bnip3lb: marker via orthology, IEA based on Bnip3l (Rno)
- brca2: marker via orthology, IEA based on Brca2 (Rno)
- c1qb: marker via orthology, IEA based on C1qb (Rno)
- capn1: implicated via orthology, IEA based on Capn1 (Rno)
- capzb: marker via orthology, IEA based on Capzb (Rno)
- casp3a: implicated via orthology, IEA based on Casp3 (Rno)
- casp3b (caspase 3, apoptosis-related cysteine peptidase b): implicated via orthology, IEA based on Casp3 (Rno)
- caspa: marker via orthology, IEA based on Casp12 (Rno) | implicated via orthology, IEA based on Casp1 (Rno), Casp12 (Rno)
- caspb: marker via orthology, IEA based on Casp12 (Rno)
- caspbl (caspase b, like): marker via orthology, IEA based on Casp12 (Rno)
- cav1: marker via orthology, IEA based on Cav1 (Rno)
- ccl35.2: marker via orthology, IEA based on Ccl12 (Rno), Ccl2 (Rno)
- ccl38.1: marker via orthology, IEA based on Ccl12 (Rno), Ccl2 (Rno)
- ccl38.6 (chemokine (C-C motif) ligand 38, duplicate 6): marker via orthology, IEA based on Ccl12 (Rno), Ccl2 (Rno)
- ccnd3: marker via orthology, IEA based on Ccnd3 (Rno)
- ccndx: marker via orthology, IEA based on Ccnd3 (Rno)
- ccne1 (cyclin E1): marker via orthology, IEA based on Ccne1 (Rno)
- ccnh: marker via orthology, IEA based on Ccnh (Rno)
- ccr11.1: marker via orthology, IEA based on Ccr2 (Rno)
- cdc42: marker via orthology, IEA based on Cdc42 (Rno)
- cdc42l: marker via orthology, IEA based on Cdc42 (Rno)
- cdk1: marker via orthology, IEA based on Cdk1 (Rno)
- cdk19: marker via orthology, IEA based on Cdk19 (Rno)
- cdkn1bb: implicated via orthology, IEA based on Cdkn1b (Rno)
- chl1a: marker via orthology, IEA based on Chl1 (Rno)
- chl1b: marker via orthology, IEA based on Chl1 (Rno)
- cnr1: marker via orthology, IEA based on Cnr1 (Rno)
- cnr2: marker via orthology, IEA based on Cnr2 (Rno)
- crhb: marker via orthology, IEA based on Crh (Rno)
- crp3: implicated via orthology, IEA based on Crp (Rno)
- crp4 (C-reactive protein 4): implicated via orthology, IEA based on Crp (Rno)
- crp6: implicated via orthology, IEA based on Crp (Rno)
- crp7: implicated via orthology, IEA based on Crp (Rno)
- csf3a: implicated via orthology, IEA based on CSF3 (Hsa)
- csf3b: implicated via orthology, IEA based on CSF3 (Hsa)
- cspg4: marker via orthology, IEA based on CSPG4 (Hsa)
- ctss2.1: marker via orthology, IEA based on Ctss (Rno)
- ctss2.2 (cathepsin S, ortholog 2, tandem duplicate 2): marker via orthology, IEA based on Ctss (Rno)
- cyba: marker via orthology, IEA based on Cyba (Rno)
- dab2: marker via orthology, IEA based on Dab2 (Rno)
- dcc: marker via orthology, IEA based on Dcc (Rno)
- dusp1: marker via orthology, IEA based on Dusp1 (Rno)
- efnb2a: marker via orthology, IEA based on Efnb2 (Rno)
- efnb2b: marker via orthology, IEA based on Efnb2 (Rno)
- egfra: implicated via orthology, IEA based on Egfr (Rno)
- egr1: marker via orthology, IEA based on Egr1 (Rno)
- eif5a: marker via orthology, IEA based on Eif5a (Rno)
- endog: marker via orthology, IEA based on Endog (Rno)
- eno2: marker via orthology, IEA based on Eno2 (Rno)
- ensaa: marker via orthology, IEA based on Ensa (Rno)
- ensab: marker via orthology, IEA based on Ensa (Rno)
- epha7: implicated via orthology, IEA based on Epha7 (Rno)
- ephb2a: marker via orthology, IEA based on Ephb2 (Rno) | implicated via orthology, IEA based on Ephb2 (Rno)
- epoa: marker via orthology, IEA based on Epo (Rno) | implicated via orthology, IEA based on EPO (Hsa)
- epob: marker via orthology, IEA based on Epo (Rno) | implicated via orthology, IEA based on EPO (Hsa)
- epor: marker via orthology, IEA based on Epor (Rno)
- epx (eosinophil peroxidase): marker via orthology, IEA based on Mpo (Rno)
- erbb3a: marker via orthology, IEA based on Erbb3 (Rno)
- erbb3b: marker via orthology, IEA based on Erbb3 (Rno)
- esr1: marker via orthology, IEA based on Esr1 (Rno)
- esr2a: marker via orthology, IEA based on Esr2 (Rno)
- esr2b: marker via orthology, IEA based on Esr2 (Rno)
- fas: marker via orthology, IEA based on FAS (Hsa), Fas (Rno)
- faslg: marker via orthology, IEA based on FASLG (Hsa)
- fgf1a: implicated via orthology, IEA based on FGF1 (Hsa), Fgf1 (Rno)
- fgf1b: implicated via orthology, IEA based on FGF1 (Hsa), Fgf1 (Rno)
- fgf2: marker via orthology, IEA based on Fgf2 (Rno)
- fgfr2: marker via orthology, IEA based on Fgfr2 (Rno)
- fkbp1b: implicated via orthology, IEA based on Fkbp1b (Rno)
- flt1: marker via orthology, IEA based on Flt1 (Rno)
- fn1a: implicated via orthology, IEA based on FN1 (Hsa)
- fn1b: implicated via orthology, IEA based on FN1 (Hsa)
- foxo3a: marker via orthology, IEA based on Foxo3 (Rno)
- foxo3b: marker via orthology, IEA based on Foxo3 (Rno)
- foxp3a: marker via orthology, IEA based on Foxp3 (Rno)
- foxp3b: marker via orthology, IEA based on Foxp3 (Rno)
- gap43: marker via orthology, IEA based on Gap43 (Rno)
- gapdh: implicated via orthology, IEA based on Gapdh (Rno)
- gdnfa: marker via orthology, IEA based on Gdnf (Rno) | implicated via orthology, IEA based on GDNF (Hsa)
- gdnfb: marker via orthology, IEA based on Gdnf (Rno) | implicated via orthology, IEA based on GDNF (Hsa)
- gfap: marker via orthology, IEA based on Gfap (Rno)
- gja1b (gap junction protein alpha 1b): implicated via orthology, IEA based on Gja1 (Rno)
- gjc2: marker via orthology, IEA based on Gjc2 (Rno)
- got2a: marker via orthology, IEA based on Got2 (Rno)
- got2b: marker via orthology, IEA based on Got2 (Rno)
- gper1: implicated via orthology, IEA based on Gper1 (Rno)
- gpx3: marker via orthology, IEA based on Gpx3 (Rno)
- gsta.1: marker via orthology, IEA based on Gsta4 (Rno)
- hgfa: implicated via orthology, IEA based on HGF (Hsa)
- hgfb: implicated via orthology, IEA based on HGF (Hsa), Hgf (Rno) | marker via orthology, IEA based on Hgf (Rno)
- hif1aa: marker via orthology, IEA based on Hif1a (Rno)
- hif1ab (hypoxia inducible factor 1 subunit alpha b): marker via orthology, IEA based on Hif1a (Rno)
- hmgb1a: marker via orthology, IEA based on Hmgb1 (Rno)
- hmgb1b: marker via orthology, IEA based on Hmgb1 (Rno)
- hmgcs1: marker via orthology, IEA based on Hmgcs1 (Rno)
- hmox1a: marker via orthology, IEA based on Hmox1 (Rno)
- hrh3: implicated via orthology, IEA based on Hrh3 (Rno)
- hsp90ab1: marker via orthology, IEA based on Hsp90ab1 (Rno)
- hspb1: marker via orthology, IEA based on Hspb1 (Rno)
- icam3: implicated via orthology, IEA based on Icam1 (Rno)
- id1: marker via orthology, IEA based on Id1 (Rno)
- id2a: marker via orthology, IEA based on Id2 (Rno)
- id3: marker via orthology, IEA based on Id3 (Rno)
- ifnphi2: marker via orthology, IEA based on Ifnb1 (Rno)
- ifnphi3: marker via orthology, IEA based on Ifnb1 (Rno) | implicated via orthology, IEA based on IFNB1 (Hsa)
- il10: marker via orthology, IEA based on Il10 (Rno)
- il1b (interleukin 1, beta): marker via orthology, IEA based on Il1b (Rno)
- il1fma (interleukin-1 family member A): marker via orthology, IEA based on IL1RN (Hsa) | implicated via orthology, IEA based on Il1rn (Rno)
- il4r.1: marker via orthology, IEA based on Il4r (Rno)
- il4r.2: marker via orthology, IEA based on Il4r (Rno)
- il6: marker via orthology, IEA based on IL6 (Hsa), Il6 (Rno) | implicated via orthology, IEA based on Il6 (Rno)
- irf1b: marker via orthology, IEA based on Irf1 (Rno)
- irf5: marker via orthology, IEA based on Irf5 (Rno)
- itih3b.1: marker via orthology, IEA based on Itih4 (Rno)
- jak2a: implicated via orthology, IEA based on Jak2 (Rno)
- jak2b: implicated via orthology, IEA based on Jak2 (Rno)
- jun: implicated via orthology, IEA based on Jun (Rno)
- kcnk2b (potassium two pore domain channel subfamily K member 2b): implicated via orthology, IEA based on Kcnk2 (Rno)
- kdm6ba (lysine demethylase 6Ba): marker via orthology, IEA based on Kdm6b (Rno)
- kdm6bb: marker via orthology, IEA based on Kdm6b (Rno)
- kdr: marker via orthology, IEA based on Kdr (Rno)
- kif3b (kinesin family member 3B): marker via orthology, IEA based on Kif3b (Rno)
- kmo: marker via orthology, IEA based on Kmo (Rno)
- lepa: marker via orthology, IEA based on Lep (Rno)
- lrp1aa: implicated via orthology, IEA based on Lrp1 (Rno)
- lrp1ab: implicated via orthology, IEA based on Lrp1 (Rno)
- lrp5: marker via orthology, IEA based on Lrp5 (Rno)
- lum: marker via orthology, IEA based on Lum (Rno)
- map1b (microtubule-associated protein 1B): marker via orthology, IEA based on Map1b (Rno)
- map1lc3a: marker via orthology, IEA based on Map1lc3a (Rno)
- map2: implicated via orthology, IEA based on Map2 (Rno)
- maptb: marker via orthology, IEA based on Mapt (Rno)
- mdm2: marker via orthology, IEA based on Mdm2 (Rno)
- met: marker via orthology, IEA based on Met (Rno)
- mfn1a: marker via orthology, IEA based on Mfn1 (Rno)
- mfn1b: marker via orthology, IEA based on Mfn1 (Rno)
- mfn2: marker via orthology, IEA based on Mfn2 (Rno)
- mif: marker via orthology, IEA based on Mif (Rno)
- mmp2: marker via orthology, IEA based on Mmp2 (Rno)
- mmp9 (matrix metallopeptidase 9): marker via orthology, IEA based on Mmp9 (Rno)
- mpx: marker via orthology, IEA based on Mpo (Rno)
- mrc1b: marker via orthology, IEA based on Mrc1 (Rno)
- mt-nd3: implicated via orthology, IEA based on Mt-nd3 (Rno)
- mtor: implicated via orthology, IEA based on Mtor (Rno)
- myrf: implicated via orthology, IEA based on Myrf (Rno)
- napepld: marker via orthology, IEA based on Napepld (Rno)
- ncf2: marker via orthology, IEA based on Ncf2 (Rno)
- nefla (neurofilament light chain a): implicated via orthology, IEA based on Nefl (Rno)
- neflb: implicated via orthology, IEA based on Nefl (Rno)
- nefmb: implicated via orthology, IEA based on Nefm (Rno)
- nfe2l2a (nfe2 like bZIP transcription factor 2a): implicated via orthology, IEA based on Nfe2l2 (Rno)
- nfkbiab: marker via orthology, IEA based on Nfkbia (Rno)
- ngfa: implicated via orthology, IEA based on Ngf (Rno)
- ngfb: implicated via orthology, IEA based on Ngf (Rno)
- ngfrb: marker via orthology, IEA based on Ngfr (Rno)
- nkx6-1: implicated via orthology, IEA based on Nkx6-1 (Rno)
- nos1: marker via orthology, IEA based on Nos1 (Rno)
- nos2a (nitric oxide synthase 2a, inducible): marker via orthology, IEA based on Nos2 (Rno)
- nos2b: marker via orthology, IEA based on Nos2 (Rno)
- ntf3: implicated via orthology, IEA based on NTF3 (Hsa)
- ntrk2a: implicated via orthology, IEA based on Ntrk2 (Rno)
- ntrk3b: marker via orthology, IEA based on Ntrk3 (Rno)
- olig2: implicated via orthology, IEA based on Olig2 (Rno)
- parp1: marker via orthology, IEA based on Parp1 (Rno)
- pde4d: marker via orthology, IEA based on Pde4d (Rno)
- pon1 (paraoxonase 1): implicated via orthology, IEA based on Pon1 (Rno)
- pon2: implicated via orthology, IEA based on Pon1 (Rno)
- ppardb: marker via orthology, IEA based on Ppard (Rno)
- ppargc1a: implicated via orthology, IEA based on Ppargc1a (Rno)
- ppp1r15a: marker via orthology, IEA based on Ppp1r15a (Rno)
- ptena: marker via orthology, IEA based on Pten (Rno)
- ptenb: marker via orthology, IEA based on Pten (Rno)
- ptgs1 (prostaglandin-endoperoxide synthase 1): marker via orthology, IEA based on Ptgs1 (Rno)
- ptgs2a: marker via orthology, IEA based on Ptgs2 (Rno)
- ptgs2b: marker via orthology, IEA based on Ptgs2 (Rno)
- ptprz1a: marker via orthology, IEA based on Ptprz1 (Rno)
- ptprz1b: marker via orthology, IEA based on Ptprz1 (Rno)
- rad21a: marker via orthology, IEA based on Rad21 (Rno)
- rad21b: marker via orthology, IEA based on Rad21 (Rno)
- raraa: marker via orthology, IEA based on Rara (Rno)
- rarab (retinoic acid receptor, alpha b): marker via orthology, IEA based on Rara (Rno)
- rbmx: marker via orthology, IEA based on Rbmx (Rno)
- rela: implicated via orthology, IEA based on Rela (Rno)
- rhoaa: marker via orthology, IEA based on Rhoa (Rno)
- rhoab: marker via orthology, IEA based on Rhoa (Rno)
- rhoac: marker via orthology, IEA based on Rhoa (Rno)
- rhoca: marker via orthology, IEA based on Rhoa (Rno)
- rhocb (ras homolog family member Cb): marker via orthology, IEA based on Rhoa (Rno)
- robo1: marker via orthology, IEA based on Robo1 (Rno)
- rpsa: marker via orthology, IEA based on Rpsa (Rno)
- ryr1a: implicated via orthology, IEA based on Ryr1 (Rno)
- ryr1b (ryanodine receptor 1b (skeletal)): implicated via orthology, IEA based on Ryr1 (Rno)
- scn1lab: implicated via orthology, IEA based on Scn3a (Rno)
- serpinc1: implicated via orthology, IEA based on SERPINC1 (Hsa)
- shha: implicated via orthology, IEA based on Shh (Rno)
- shhb: implicated via orthology, IEA based on Shh (Rno)
- si:ch211-161n3.3: marker via orthology, IEA based on Cd163 (Rno)
- si:ch211-204c21.1: marker via orthology, IEA based on Dab2 (Rno)
- si:ch211-241b2.5: marker via orthology, IEA based on Cd274 (Rno), Pdcd1lg2 (Rno)
- si:ch73-208g10.1: implicated via orthology, IEA based on Icam1 (Rno)
- si:dkey-21h14.9: marker via orthology, IEA based on Cd163 (Rno)
- siah1: implicated via orthology, IEA based on Siah1 (Rno)
- sigmar1: marker via orthology, IEA based on Sigmar1 (Rno)
- slit2: marker via orthology, IEA based on Slit2 (Rno)
- smurf1: marker via orthology, IEA based on Smurf1 (Rno)
- socs2: marker via orthology, IEA based on Socs2 (Rno)
- sod1: implicated via orthology, IEA based on SOD1 (Hsa)
- sox2: marker via orthology, IEA based on Sox2 (Rno)
- tacr1a: implicated via orthology, IEA based on Tacr1 (Rno)
- tacr1b: implicated via orthology, IEA based on Tacr1 (Rno)
- tbp: marker via orthology, IEA based on Tbp (Rno)
- tert (telomerase reverse transcriptase): marker via orthology, IEA based on Tert (Rno) | implicated via orthology, IEA based on TERT (Hsa)
- tgfb1a: implicated via orthology, IEA based on Tgfb1 (Rno)
- tgfb2: implicated via orthology, IEA based on Tgfb2 (Rno)
- thbd: implicated via orthology, IEA based on THBD (Hsa)
- thbs1a: marker via orthology, IEA based on Thbs1 (Rno)
- tnca: marker via orthology, IEA based on Tnc (Rno)
- tncb: marker via orthology, IEA based on Tnc (Rno)
- tnfa: implicated via orthology, IEA based on Tnf (Rno)
- tnfrsf1a: marker via orthology, IEA based on Tnfrsf1a (Rno)
- tnfrsf1b: implicated via orthology, IEA based on TNFRSF1B (Hsa) | marker via orthology, IEA based on Tnfrsf1b (Rno)
- tp53: marker via orthology, IEA based on Tp53 (Rno)
- traf7: marker via orthology, IEA based on Traf7 (Rno)
- trpa1a: marker via orthology, IEA based on Trpa1 (Rno)
- trpa1b: marker via orthology, IEA based on Trpa1 (Rno)
- trpm4a: marker via orthology, IEA based on Trpm4 (Rno)
- trpm4b.1: marker via orthology, IEA based on Trpm4 (Rno)
- trpm4b.2: marker via orthology, IEA based on Trpm4 (Rno)
- ulk1a: marker via orthology, IEA based on Ulk1 (Rno)
- vegfaa: marker via orthology, IEA based on Vegfa (Rno)
- vegfab: marker via orthology, IEA based on Vegfa (Rno)
- vhl: implicated via orthology, IEA based on Vhl (Rno)
- vhll: implicated via orthology, IEA based on Vhl (Rno)
- vim: marker via orthology, IEA based on Vim (Rno)
- viml: marker via orthology, IEA based on Vim (Rno)
- vwf: marker via orthology, IEA based on Vwf (Rno)
- xylt1: implicated via orthology, IEA based on Xylt1 (Rno)
- zgc:153993: marker via orthology, IEA based on Bax (Rno)

Disease: spinal cord disease
Pathologic conditions which feature SPINAL CORD damage or dysfunction, including disorders involving the meninges and perimeningeal spaces surrounding the spinal cord. Traumatic injuries, vascular diseases, infections, and inflammatory/autoimmune processes may affect the spinal cord.
Identifier: DOID:319
Synonyms: Myelopathies; Myelopathy; spinal cord diseases; Spinal Cord Disorder; spinal cord disorders
Parent terms: is a central nervous system disease
Child terms with annotated genes: myelomeningocele (2); spinal muscular atrophy (69); Stiff-Person syndrome (4); myelitis (41); syringomyelia (1); amyotrophic lateral sclerosis (201); Spinal Cord Neoplasms (4); primary cerebellar degeneration (226)
